GO term: telomerase RNA binding
Species: Nakaseomyces glabratus CBS 138
Database: Gene Ontology annotations
Description: Binding to the telomerase RNA template.
Identifier: GO:0070034
Parent terms: is a RNA binding
Aspect: molecular function
Evidence codes: IEA electronic annotation

Genes annotated directly (1):
- CAGL0M00874g: enables, IEA
